# APBB2

Organism: Homo sapiens
Source: Enrichr library BioPlex 2017
Set type: proteins that physically interact with the named protein or belong to its complex
Resource: http://bioplex.hms.harvard.edu/

Genes (23):
- ADCYAP1 (adenylate cyclase activating polypeptide 1)
- AKAP1 (A-kinase anchoring protein 1)
- APBB1 (amyloid beta precursor protein binding family B member 1)
- APLP1 (amyloid beta precursor like protein 1)
- APLP2 (amyloid beta precursor like protein 2)
- APOL2 (apolipoprotein L2)
- APP (amyloid beta precursor protein)
- ATP7A (ATPase copper transporting alpha)
- CCN6 (cellular communication network factor 6)
- CDC50B (cell division cycle 50 P4-ATPase accessory subunit B)
- FMN2 (formin 2)
- GOPC (golgi associated PDZ and coiled-coil motif containing)
- HGFAC (HGF activator)
- HSPA8 (heat shock protein family A (Hsp70) member 8)
- LDHAL6B (lactate dehydrogenase A like 6B)
- OSBPL2 (oxysterol binding protein like 2)
- QTRT1 (queuine tRNA-ribosyltransferase catalytic subunit 1)
- RAP1GDS1 (Rap1 GTPase-GDP dissociation stimulator 1)
- SYDE2 (synapse defective Rho GTPase homolog 2)
- TBC1D2B (TBC1 domain family member 2B)
- TBC1D4 (TBC1 domain family member 4)
- VAV1 (vav guanine nucleotide exchange factor 1)
- WDR41 (WD repeat domain 41)
